Disease: phosphoglycerate kinase 1 deficiency
Species: Saccharomyces cerevisiae S288C
Database: Alliance of Genome Resources disease annotations
Description: A glucose metabolism disease characterized by impaired ability to break down glucose resulting in the variable presentation of hemolytic anemia, myopathy, and neurologic anomalies that has material basis in hemizygous or homozygous mutation in the PGK1 gene on chromosome Xq21.1.
Identifier: DOID:0111933
Synonyms: glycogenosis due to phosphoglycerate kinase 1 deficiency; glycogen storage disease due to phosphoglycerate kinase 1 deficiency; GSD due to phosphoglycerate kinase 1 deficiency; PGK1 deficiency; PGK deficiency; phosphoglycerate kinase 1 deficiency with levo-dopa-responsive parkinsonism
Parent terms: is a X-linked recessive disease; is a glucose metabolism disease
Evidence codes: IEA electronic annotation

Associated genes (1):
- PGK1 (phosphoglycerate kinase): implicated via orthology, IEA based on PGK1 (Hsa)
